# Zer1

Organism: Mus musculus
Source: miEAA, miRTarBase mature

microRNAs (9):
mmu-miR-136-5p, mmu-miR-149-5p, mmu-miR-15a-5p, mmu-miR-344d-3p, mmu-miR-344e-3p, mmu-miR-369-3p, mmu-miR-374b-5p, mmu-miR-410-3p, mmu-miR-5119
